abnormally localised myotome
Xenopus laevis, Xenbase phenotype annotations

An abnormally localised myotome.

Identifier: XPO:0126375
Synonyms: abnormal position of myotome

Genes whose perturbation gives this phenotype (2):
- tcf15.S (transcription factor 15 S homeolog): morpholino injection PMID:26010523
- tcf15.L (transcription factor 15 L homeolog): morpholino injection PMID:26010523
